Disease: Joubert syndrome 1
Species: Homo sapiens
Database: DisGeNET, curated associations
UMLS: C4551568
Class: Disease or Syndrome

Associated genes (21):
- INPP5E (inositol polyphosphate-5-phosphatase E): score 0.70; CTD, GENOMICS_ENGLAND, ORPHANET, UNIPROT; 7 papers
- TCTN1 (tectonic family member 1): score 0.50; CTD, ORPHANET; 1 papers
- CEP120 (centrosomal protein 120): score 0.50; GENOMICS_ENGLAND, ORPHANET; 1 papers
- AHI1 (Abelson helper integration site 1): score 0.40; ORPHANET; 1 papers
- CPLANE1 (ciliogenesis and planar polarity effector complex subunit 1): score 0.40; ORPHANET; 2 papers
- ARL3 (ARF like GTPase 3): score 0.30; ORPHANET; 1 papers
- TRIM37 (tripartite motif containing 37): score 0.30; GENOMICS_ENGLAND; 0 papers
- CEP104 (centrosomal protein 104): score 0.30; ORPHANET; 1 papers
- KIAA0586 (KIAA0586): score 0.30; ORPHANET; 1 papers
- PIBF1 (progesterone immunomodulatory binding factor 1): score 0.30; ORPHANET; 1 papers
- KATNIP (katanin interacting protein): score 0.30; ORPHANET; 1 papers
- B9D1 (B9 domain containing 1): score 0.30; ORPHANET; 1 papers
- MKS1 (MKS transition zone complex subunit 1): score 0.30; ORPHANET; 1 papers
- TMEM237 (transmembrane protein 237): score 0.30; ORPHANET; 2 papers
- CSPP1 (centrosome and spindle pole associated protein 1): score 0.30; ORPHANET; 2 papers
- TCTN2 (tectonic family member 2): score 0.30; ORPHANET; 1 papers
- ARMC9 (armadillo repeat containing 9): score 0.30; ORPHANET; 1 papers
- TMEM67 (transmembrane protein 67): score 0.30; ORPHANET; 1 papers
- CEP41 (centrosomal protein 41): score 0.30; ORPHANET; 1 papers
- ARL13B (ARF like GTPase 13B): score 0.30; ORPHANET; 1 papers
- HYLS1 (HYLS1 centriolar and ciliogenesis associated): score 0.30; ORPHANET; 1 papers
